# melatonin

Organism: Homo sapiens
Source: Harmonizome dataset GeneRIF Biological Term Annotations
Set type: biological term
Association: gene-biological term associations from literature-supported statements describing functions of genes
Measurement: association by literature curation

A member of the class of acetamides that is acetamide in which one of the hydrogens attached to the nitrogen atom is replaced by a 2-(5-methoxy-1H-indol-3-yl)ethyl group. It is a hormone secreted by the pineal gland in humans. (Chemical Entities of Biological Interest Ontology, CHEBI_16796)

Genes (74):
- AANAT (aralkylamine N-acetyltransferase)
- ADRA1B (adrenoceptor alpha 1B)
- ADRB1 (adrenoceptor beta 1)
- AGT (angiotensinogen)
- AKT1 (AKT serine/threonine kinase 1)
- ALB (albumin)
- APAF1 (apoptotic peptidase activating factor 1)
- ASMT (acetylserotonin O-methyltransferase)
- BAX (BCL2 associated X, apoptosis regulator)
- BCL2 (BCL2 apoptosis regulator)
- BMAL1 (basic helix-loop-helix ARNT like 1)
- CALM1 (calmodulin 1)
- CASP3 (caspase 3)
- CASP7 (caspase 7)
- CASP9 (caspase 9)
- CCL11 (C-C motif chemokine ligand 11)
- CCL5 (C-C motif chemokine ligand 5)
- CLEC7A (C-type lectin domain containing 7A)
- CYP19A1 (cytochrome P450 family 19 subfamily A member 1)
- CYP1A2 (cytochrome P450 family 1 subfamily A member 2)
- DDIT3 (DNA damage inducible transcript 3)
- EDN1 (endothelin 1)
- ESR1 (estrogen receptor 1)
- FOXO1 (forkhead box O1)
- GJA1 (gap junction protein alpha 1)
- GNAI1 (G protein subunit alpha i1)
- GPR50 (G protein-coupled receptor 50)
- HCRT (hypocretin neuropeptide precursor)
- HIF1A (hypoxia inducible factor 1 subunit alpha)
- HSPB1 (heat shock protein family B (small) member 1)
- HTRA2 (HtrA serine peptidase 2)
- IL1B (interleukin 1 beta)
- IL2 (interleukin 2)
- IL4 (interleukin 4)
- IL6 (interleukin 6)
- KAT2B (lysine acetyltransferase 2B)
- LEP (leptin)
- MAPK1 (mitogen-activated protein kinase 1)
- MMP3 (matrix metallopeptidase 3)
- MMP9 (matrix metallopeptidase 9)
- MPDZ (multiple PDZ domain crumbs cell polarity complex component)
- MPO (myeloperoxidase)
- MTNR1A (melatonin receptor 1A)
- MTNR1B (melatonin receptor 1B)
- MTOR (mechanistic target of rapamycin kinase)
- MUC5AC (mucin 5AC, oligomeric mucus/gel-forming)
- NFE2L2 (NFE2 like bZIP transcription factor 2)
- NFKB1 (nuclear factor kappa B subunit 1)
- NQO2 (N-ribosyldihydronicotinamide:quinone dehydrogenase 2)
- OXT (oxytocin/neurophysin I prepropeptide)
- OXTR (oxytocin receptor)
- PEA15 (proliferation and apoptosis adaptor protein 15)
- PER1 (period circadian regulator 1)
- PER2 (period circadian regulator 2)
- PER3 (period circadian regulator 3)
- PPARG (peroxisome proliferator activated receptor gamma)
- PRKCA (protein kinase C alpha)
- PTGS2 (prostaglandin-endoperoxide synthase 2)
- RAI1 (retinoic acid induced 1)
- RARA (retinoic acid receptor alpha)
- RELA (RELA proto-oncogene, NF-kB subunit)
- RGS4 (regulator of G protein signaling 4)
- RORA (RAR related orphan receptor A)
- RPS6KA1 (ribosomal protein S6 kinase A1)
- RUNX2 (RUNX family transcription factor 2)
- SPHK1 (sphingosine kinase 1)
- SPR (sepiapterin reductase)
- STAT3 (signal transducer and activator of transcription 3)
- TFPI (tissue factor pathway inhibitor)
- TNF (tumor necrosis factor)
- TP53 (tumor protein p53)
- TPH2 (tryptophan hydroxylase 2)
- VCAM1 (vascular cell adhesion molecule 1)
- VEGFA (vascular endothelial growth factor A)
